Organism: Homo sapiens
Source: miEAA, GO Annotations indirect mature

microRNAs (352):
hsa-let-7a-5p, hsa-let-7b-5p, hsa-let-7c-3p, hsa-miR-1-3p, hsa-miR-101-3p, hsa-miR-103a-3p, hsa-miR-106b-5p, hsa-miR-1200, hsa-miR-122-3p, hsa-miR-1234-3p, hsa-miR-124-3p, hsa-miR-125a-3p, hsa-miR-125b-5p, hsa-miR-1285-3p, hsa-miR-1292-3p, hsa-miR-1304-5p, hsa-miR-1324, hsa-miR-133a-5p, hsa-miR-134-3p, hsa-miR-138-5p, hsa-miR-139-3p, hsa-miR-1468-3p, hsa-miR-149-5p, hsa-miR-155-5p, hsa-miR-15a-5p,
hsa-miR-15b-5p, hsa-miR-16-5p, hsa-miR-17-3p, hsa-miR-181a-2-3p, hsa-miR-1827, hsa-miR-186-5p, hsa-miR-18a-3p, hsa-miR-1910-3p, hsa-miR-1910-5p, hsa-miR-1914-3p, hsa-miR-193a-3p, hsa-miR-193b-3p, hsa-miR-194-5p, hsa-miR-195-3p, hsa-miR-195-5p, hsa-miR-196a-5p, hsa-miR-197-3p, hsa-miR-1972, hsa-miR-19a-3p, hsa-miR-19b-3p, hsa-miR-203a-3p, hsa-miR-203a-5p, hsa-miR-204-3p, hsa-miR-20b-3p, hsa-miR-2114-5p,
hsa-miR-214-3p, hsa-miR-215-3p, hsa-miR-218-5p, hsa-miR-219a-5p, hsa-miR-22-3p, hsa-miR-224-3p, hsa-miR-2276-5p, hsa-miR-24-3p, hsa-miR-2467-3p, hsa-miR-2681-5p, hsa-miR-26b-5p, hsa-miR-2861, hsa-miR-29b-2-5p, hsa-miR-29c-3p, hsa-miR-302c-5p, hsa-miR-30a-3p, hsa-miR-30d-3p, hsa-miR-30d-5p, hsa-miR-30e-3p, hsa-miR-30e-5p, hsa-miR-3136-3p, hsa-miR-3140-5p, hsa-miR-3145-5p, hsa-miR-3160-3p, hsa-miR-3165,
hsa-miR-3174, hsa-miR-3177-5p, hsa-miR-3184-5p, hsa-miR-3187-5p, hsa-miR-3192-5p, hsa-miR-324-5p, hsa-miR-326, hsa-miR-328-5p, hsa-miR-330-5p, hsa-miR-335-3p, hsa-miR-34a-3p, hsa-miR-34a-5p, hsa-miR-34b-3p, hsa-miR-34c-5p, hsa-miR-3612, hsa-miR-3613-3p, hsa-miR-3614-5p, hsa-miR-3617-3p, hsa-miR-3619-5p, hsa-miR-3622a-5p, hsa-miR-3622b-5p, hsa-miR-3668, hsa-miR-3713, hsa-miR-371a-5p, hsa-miR-371b-5p,
hsa-miR-372-5p, hsa-miR-373-5p, hsa-miR-377-5p, hsa-miR-378a-5p, hsa-miR-378g, hsa-miR-382-5p, hsa-miR-383-3p, hsa-miR-3929, hsa-miR-3934-5p, hsa-miR-3978, hsa-miR-421, hsa-miR-423-3p, hsa-miR-423-5p, hsa-miR-424-5p, hsa-miR-425-3p, hsa-miR-4252, hsa-miR-4257, hsa-miR-4265, hsa-miR-4271, hsa-miR-4277, hsa-miR-4278, hsa-miR-4282, hsa-miR-4284, hsa-miR-4291, hsa-miR-4296,
hsa-miR-4302, hsa-miR-4314, hsa-miR-4318, hsa-miR-4322, hsa-miR-433-3p, hsa-miR-4428, hsa-miR-4433a-3p, hsa-miR-4445-5p, hsa-miR-4447, hsa-miR-4452, hsa-miR-4455, hsa-miR-4472, hsa-miR-4476, hsa-miR-4477a, hsa-miR-4478, hsa-miR-4480, hsa-miR-4486, hsa-miR-4487, hsa-miR-449a, hsa-miR-449b-5p, hsa-miR-4525, hsa-miR-4533, hsa-miR-4537, hsa-miR-455-3p, hsa-miR-4640-5p,
hsa-miR-4641, hsa-miR-4643, hsa-miR-4646-5p, hsa-miR-4649-3p, hsa-miR-4649-5p, hsa-miR-4650-5p, hsa-miR-4662a-3p, hsa-miR-4665-5p, hsa-miR-4670-3p, hsa-miR-4680-3p, hsa-miR-4687-5p, hsa-miR-4695-5p, hsa-miR-4714-3p, hsa-miR-4716-3p, hsa-miR-4722-5p, hsa-miR-4723-5p, hsa-miR-4725-3p, hsa-miR-4726-3p, hsa-miR-4726-5p, hsa-miR-4747-5p, hsa-miR-4760-3p, hsa-miR-4763-5p, hsa-miR-4768-3p, hsa-miR-4777-5p, hsa-miR-4778-5p,
hsa-miR-4782-3p, hsa-miR-4793-3p, hsa-miR-484, hsa-miR-485-5p, hsa-miR-486-3p, hsa-miR-495-5p, hsa-miR-497-5p, hsa-miR-4999-3p, hsa-miR-500a-3p, hsa-miR-500a-5p, hsa-miR-501-3p, hsa-miR-501-5p, hsa-miR-5010-5p, hsa-miR-502-3p, hsa-miR-506-5p, hsa-miR-508-3p, hsa-miR-508-5p, hsa-miR-5189-5p, hsa-miR-518d-5p, hsa-miR-518e-5p, hsa-miR-518f-5p, hsa-miR-5192, hsa-miR-5194, hsa-miR-5196-5p, hsa-miR-519a-5p,
hsa-miR-519b-5p, hsa-miR-519c-5p, hsa-miR-520c-5p, hsa-miR-522-3p, hsa-miR-522-5p, hsa-miR-523-5p, hsa-miR-526a-5p, hsa-miR-548a-3p, hsa-miR-548a-5p, hsa-miR-548ab, hsa-miR-548ad-5p, hsa-miR-548ae-5p, hsa-miR-548ag, hsa-miR-548aj-5p, hsa-miR-548ak, hsa-miR-548am-5p, hsa-miR-548ap-5p, hsa-miR-548aq-5p, hsa-miR-548ar-3p, hsa-miR-548ar-5p, hsa-miR-548as-3p, hsa-miR-548as-5p, hsa-miR-548au-5p, hsa-miR-548av-5p, hsa-miR-548aw,
hsa-miR-548ay-5p, hsa-miR-548az-3p, hsa-miR-548b-5p, hsa-miR-548bb-5p, hsa-miR-548c-3p, hsa-miR-548c-5p, hsa-miR-548d-5p, hsa-miR-548e-3p, hsa-miR-548f-3p, hsa-miR-548f-5p, hsa-miR-548g-3p, hsa-miR-548g-5p, hsa-miR-548h-5p, hsa-miR-548i, hsa-miR-548j-5p, hsa-miR-548k, hsa-miR-548l, hsa-miR-548n, hsa-miR-548o-5p, hsa-miR-548p, hsa-miR-548q, hsa-miR-548w, hsa-miR-548x-5p, hsa-miR-548y, hsa-miR-550b-3p,
hsa-miR-558, hsa-miR-5584-3p, hsa-miR-5588-3p, hsa-miR-559, hsa-miR-564, hsa-miR-568, hsa-miR-5683, hsa-miR-5696, hsa-miR-5698, hsa-miR-574-5p, hsa-miR-576-3p, hsa-miR-579-3p, hsa-miR-582-5p, hsa-miR-6086, hsa-miR-612, hsa-miR-6131, hsa-miR-6134, hsa-miR-615-3p, hsa-miR-616-3p, hsa-miR-616-5p, hsa-miR-619-5p, hsa-miR-625-5p, hsa-miR-627-5p, hsa-miR-636, hsa-miR-649,
hsa-miR-6499-3p, hsa-miR-650, hsa-miR-6500-3p, hsa-miR-6506-5p, hsa-miR-6508-3p, hsa-miR-6509-3p, hsa-miR-6511a-5p, hsa-miR-6512-3p, hsa-miR-6516-5p, hsa-miR-655-5p, hsa-miR-661, hsa-miR-664b-3p, hsa-miR-665, hsa-miR-6720-5p, hsa-miR-6729-5p, hsa-miR-6732-5p, hsa-miR-6734-5p, hsa-miR-6735-3p, hsa-miR-6738-5p, hsa-miR-6746-5p, hsa-miR-6760-3p, hsa-miR-6766-3p, hsa-miR-6771-5p, hsa-miR-6780b-5p, hsa-miR-6794-5p,
hsa-miR-6795-5p, hsa-miR-6804-3p, hsa-miR-6805-5p, hsa-miR-6808-5p, hsa-miR-6814-5p, hsa-miR-6838-5p, hsa-miR-6840-3p, hsa-miR-6844, hsa-miR-6860, hsa-miR-6867-5p, hsa-miR-6870-5p, hsa-miR-6876-5p, hsa-miR-6880-5p, hsa-miR-6884-5p, hsa-miR-6885-5p, hsa-miR-6887-5p, hsa-miR-6893-5p, hsa-miR-6894-5p, hsa-miR-7107-5p, hsa-miR-7109-5p, hsa-miR-7111-5p, hsa-miR-7114-5p, hsa-miR-7154-3p, hsa-miR-7155-3p, hsa-miR-7160-5p,
hsa-miR-744-5p, hsa-miR-761, hsa-miR-764, hsa-miR-765, hsa-miR-766-3p, hsa-miR-766-5p, hsa-miR-7703, hsa-miR-7847-3p, hsa-miR-7977, hsa-miR-8054, hsa-miR-8071, hsa-miR-8081, hsa-miR-8485, hsa-miR-877-5p, hsa-miR-887-3p, hsa-miR-9-5p, hsa-miR-921, hsa-miR-922, hsa-miR-924, hsa-miR-92a-1-5p, hsa-miR-92a-2-5p, hsa-miR-92a-3p, hsa-miR-937-5p, hsa-miR-939-3p, hsa-miR-940,
hsa-miR-96-5p, hsa-miR-99a-5p

microRNA set: tetrahydrofolate interconversion (GO:0035999)
